Organism: Homo sapiens
Source: Enrichr library Rummagene signatures
Set type: gene sets mined from supplementary tables of open-access papers
Resource: https://rummagene.com/

Labelled up (30):
- TTR (transthyretin)
- CXCL16 (C-X-C motif chemokine ligand 16)
- LY96 (lymphocyte antigen 96)
- TNF (tumor necrosis factor)
- NOS2 (nitric oxide synthase 2)
- CCL3L1 (C-C motif chemokine ligand 3 like 1)
- CLEC7A (C-type lectin domain containing 7A)
- ATF3 (activating transcription factor 3)
- CCL4L1 (C-C motif chemokine ligand 4 like 1)
- CCL2 (C-C motif chemokine ligand 2)
- CCL4 (C-C motif chemokine ligand 4)
- PGRMC1 (progesterone receptor membrane component 1)
- CCL4L2 (C-C motif chemokine ligand 4 like 2)
- PTGFRN (prostaglandin F2 receptor inhibitor)
- TREM2 (triggering receptor expressed on myeloid cells 2)
- CSF1 (colony stimulating factor 1)
- CCL3L3 (C-C motif chemokine ligand 3 like 3)
- LGALS3 (galectin 3)
- ITGAX (integrin subunit alpha X)
- SPP1 (secreted phosphoprotein 1)
- CBR1 (carbonyl reductase 1)
- APOE (apolipoprotein E)
- CCL18 (C-C motif chemokine ligand 18)
- CD83 (CD83 molecule)
- CAMK2N1 (calcium/calmodulin dependent protein kinase II inhibitor 1)
- SPRY1 (sprouty RTK signaling antagonist 1)
- PTPRM (protein tyrosine phosphatase receptor type M)
- IL1B (interleukin 1 beta)
- CCL3 (C-C motif chemokine ligand 3)
- VEGFA (vascular endothelial growth factor A)

Gene list: PMC10121712-41467 2023 37437 MOESM21 ESM.xlsx-TREM2-Up
Study: PMC10121712
